Organism: Saccharomyces cerevisiae S288C
Source: Saccharomyces Genome Database phenotype annotations

Genes whose perturbation gives this phenotype (1):
- TOP2 (DNA topoisomerase 2): reduction of function, classical genetics PMID:7499285

Phenotype: resistance to chemicals: decreased (ellipticine)
Parent terms: is a resistance to chemicals: decreased
